# Cldn1

Organism: Mus musculus
Source: miEAA, NPInter mature

microRNAs (30):
- mmu-miR-20a-3p
- mmu-miR-17-3p
- mmu-miR-1907
- mmu-miR-15a-3p
- mmu-miR-764-3p
- mmu-miR-7a-1-3p
- mmu-miR-130b-3p
- mmu-miR-568
- mmu-miR-19b-3p
- mmu-miR-674-3p
- mmu-miR-425-3p
- mmu-miR-20b-3p
- mmu-miR-322-3p
- mmu-miR-721
- mmu-miR-15b-3p
- mmu-miR-93-3p
- mmu-miR-195a-5p
- mmu-miR-497a-5p
- mmu-miR-106b-3p
- mmu-miR-19a-3p
- mmu-miR-106a-5p
- mmu-miR-140-3p
- mmu-miR-301a-3p
- mmu-miR-1192
- mmu-miR-26b-3p
- mmu-miR-301b-3p
- mmu-miR-16-1-3p
- mmu-miR-291b-3p
- mmu-miR-497b
- mmu-miR-130a-3p
